cardiac ventricle formation
Canis lupus familiaris, Gene Ontology annotations

The developmental process pertaining to the initial formation of a cardiac ventricle from unspecified parts. A cardiac ventricle receives blood from a cardiac atrium and pumps it out of the heart.

Identifier: GO:0003211
Parent terms: is a cardiac chamber formation; part of cardiac ventricle morphogenesis
Child terms with annotated genes: cardiac left ventricle formation (2); cardiac right ventricle formation (2)
Aspect: biological process
Evidence codes: IEA electronic annotation

Genes annotated directly (1):
- MESP1 (mesoderm posterior bHLH transcription factor 1): involved in, IEA

Further genes annotated to more specific terms (3):
HAND1, HAND2, TBX5
